abnormal memory B cell number
Mus musculus, Mouse Genome Informatics, Mammalian Phenotype annotations of single-gene genotypes

anomaly in the number of distinctly differentiated long-lived B cells that are readily activated upon reencounter of an antigenic determinant; memory B cells differentiate from antigen-activated B cells which have been selected for expression of higher affinity immunoglobulin

Identifier: MP:0008093
Parent terms: is a abnormal memory B cell morphology; is a abnormal B cell number
Child terms with annotated genes: increased memory B cell number (3); decreased memory B cell number (7)

Genes whose perturbation gives this phenotype (2):
- Icos (inducible T cell co-stimulator): Icos<tm1Dgry>/Icos<tm1Dgry> PMID:17549732
- Rel (Rel proto-oncogene, NFKB subunit): Rel<tm1Hcl>/Rel<tm1Hcl> PMID:9862367

Further genes annotated to more specific terms (8):
Jak3, Ptprc, Igh-7, Ikbkb, Ighg1, Cd22, Ighg2c, Tlr4
